tibial muscular dystrophy
Rattus norvegicus, Alliance of Genome Resources disease annotations

A distal myopathy that is characterized by autosomal dominant inheritance of late-onset muscular dystrophy beginning in the anterior compartment of the legs that has material basis in heterozygous mutation in the gene encoding the giant skeletal muscle protein titin (TTN) on chromosome 2q31.

Identifier: DOID:0111078
Synonyms: distal titinopathy; Finnish Markesbery muscular dystrophy; Finnish tibial muscular dystrophy; tardive tibial muscular dystrophy; tibial muscular dystrophies; TMD
Parent terms: is a autosomal dominant disease; is a distal myopathy
Evidence codes: IEA electronic annotation

Associated genes (1):
- Ttn (titin): implicated via orthology, IEA based on TTN (Hsa), Ttn (Mmu)
